microRNA set: long-chain fatty-acyl-CoA metabolic process (GO:0035336)
Species: Mus musculus
Database: miEAA, GO Annotations indirect mature

microRNAs (4):
- mmu-miR-181a-5p
- mmu-miR-224-5p
- mmu-miR-24-3p
- mmu-miR-26a-5p
